PMC10363146-41598 2023 38681 MOESM1 ESM.pdf-345-PDK1 PDK1
Homo sapiens, Enrichr library Rummagene kinases

Study: PMC10363146
Set type: gene sets mined from supplementary tables of open-access papers
Resource: https://rummagene.com/

Genes (32):
NFKBIA, CCL8, APOL2, CCDC116, FOS, TRIB1, FYN, BEST1, HIVEP2, THRAP3, PLK2, CCL13, ZNF641, GGCX, CCL11, PAMR1, SAP30, MIDEAS, APOL4, CYFIP1, ARPC2, APOL3, BCL6, HAL, ETS1,
NYNRIN, KDM5B, APOL1, NFE2L2, WTAP, POLR2D, CPSF7
